Adeno-associated virus - 4 capsid
Homo sapiens, Enrichr library Virus-Host PPI P-HIPSTer 2020

Set type: human proteins that interact, or are predicted to interact, with a virus or viral protein
Resource: http://phipster.org/

Genes (23):
- SRC (SRC proto-oncogene, non-receptor tyrosine kinase)
- GRB2 (growth factor receptor bound protein 2)
- SIRPB2 (signal regulatory protein beta 2)
- SIRPA (signal regulatory protein alpha)
- TRGV3 (T cell receptor gamma variable 3)
- CD7 (CD7 molecule)
- CD4 (CD4 molecule)
- Q6P2N6
- IGSF3 (immunoglobulin superfamily member 3)
- CD101 (CD101 molecule)
- CD8B (CD8 subunit beta)
- NPM1 (nucleophosmin 1)
- MXRA8 (matrix remodeling associated 8)
- VPREB3 (V-set pre-B cell surrogate light chain 3)
- VCAM1 (vascular cell adhesion molecule 1)
- IGSF8 (immunoglobulin superfamily member 8)
- SCN1B (sodium voltage-gated channel beta subunit 1)
- STAT1 (signal transducer and activator of transcription 1)
- CD8A (CD8 subunit alpha)
- YWHAQ (tyrosine 3-monooxygenase/tryptophan 5-monooxygenase activation protein theta)
- YWHAZ (tyrosine 3-monooxygenase/tryptophan 5-monooxygenase activation protein zeta)
- FN1 (fibronectin 1)
- YWHAE (tyrosine 3-monooxygenase/tryptophan 5-monooxygenase activation protein epsilon)
